Gene set: ROCK1
Species: Homo sapiens
Database: Harmonizome dataset NURSA Protein-Protein Interactions
Description: Rho-associated, coiled-coil containing protein kinase 1. This gene encodes a protein serine/threonine kinase that is activated when bound to the GTP-bound form of Rho. The small GTPase Rho regulates formation of focal adhesions and stress fibers of fibroblasts, as well as adhesion and aggregation of platelets and lymphocytes by shuttling between the inactive GDP-bound form and the active GTP-bound form. Rho is also essential in cytokinesis and plays a role in transcriptional activation by serum response factor. This protein, a downstream effector of Rho, phosphorylates and activates LIM kinase, which in turn, phosphorylates cofilin, inhibiting its actin-depolymerizing activity. [provided by RefSeq, Jul 2008] (NCBI Entrez Gene Database, 6093)
Link: http://www.ncbi.nlm.nih.gov/gene/6093
Set type: interacting protein
Association: protein-protein associations by co-occurrence of proteins in complexes recovered using IP-MS
Measurement: protein complex by immuno-precipitation followed by mass spectrometry

Genes (3):
ECT2 RELA ROCK2
